rhinitis
Homo sapiens, Harmonizome dataset GWASdb SNP-Disease Associations

A upper respiratory infectious disease which involves irritation and inflammation of the mucous membrane of the nose due to viruses, bacteria or irritants. The inflammation results in generation of excessive amounts of mucus leading to runny nose, as well as nasal congestion and post-nasal drip. (Human Disease Ontology, DOID_4483)

Link: http://jjwanglab.org/gwasdb/gwasdb2/gwasdb2/go_trait/DOID:4483
Set type: disease
Association: gene-disease associations by manual GWAS curation
Measurement: genetic association by data aggregation from genome-wide association and other genetic association studies

Genes (8):
ENTPD6, CLEC16A, IL2, EPS15, GLI3, DNAH5, ABL2, TSLP
